# Hydrolethalus syndrome

Organism: Homo sapiens
Source: Enrichr library Rare Diseases AutoRIF ARCHS4 Predictions
Set type: genes associated with a disease
Resource: https://amp.pharm.mssm.edu/geneshot/

Genes (200):
FSIP2, RNFT2, TMEM98, ZFHX4, RUFY3, DPYSL5, RPAIN, NTRK3, ITSN1, PTK2, STOX2, TUBB2B, NREP, TCF23, CDH2, XPNPEP3, CTNND2, GSTA4, MCF2L2, LSAMP, ALDH7A1, ZNF891, KIF21A, PPP1R9A, ABI2,
SRGAP3, MAPK10, PXYLP1, PFN2, NCAM1, PLEKHA5, TIA1, PAK3, MEIS2, MBD5, LRRC49, ATRX, KIF1B, RPGRIP1L, CPT1C, MAGI1, TMEM47, CEP170, PCDHA4, MARCHF6, RCN2, TTLL7, FNBP1L, NBEA, FAT3,
GDAP1, DCDC1, TCTN1, FEZ1, MAGED1, ODF2L, NRXN1, ARMCX4, TNKS, HSPA4L, SBF2, MAGI2, PCNX4, TRIM2, PGAP1, LINC02210, CSPG4P12, ZNF793, CEP97, SGCB, SRSF12, CDKL5, C17orf75, ZC2HC1A, WTIP,
PAAF1, CFAP69, DOCK7, EFHC1, MAP1B, TTC3, MPPED2, MAP6, INTU, KATNAL1, ROBO1, ENAH, KIAA1549, MYH10, CPLANE1, NOVA1, DCLK1, RP11-307A17.2, IFT81, POU3F3, ZNF621, CDON, CCDC30, ANKS1B, ADGRB3,
SYT11, FAM227A, DNAJC18, ADAMTSL3, TUBA1A, DPYSL2, NEDD4L, CTNNA2, CC2D2A, APC, FIGN, CSTPP1, IFT38, DNAAF9, XKR4, TENM4, ATCAY, TP53BP1, SDK2, SLIT2, EML1, JAKMIP2, ZKSCAN1, HECW1, ZNF470,
SPAG16, MAGED2, CBX5, ZNF714, ZNF738, ZNF521, SOX5, SANBR, IFT22, MYEF2, ZNF462, ZBTB8A, GPR137C, ELAVL4, FUT9, UGGT2, ZBTB20, FZD3, C2orf81, FBXL2, CRMP1, PPP2R2B, SESTD1, BAZ2B, FAM229B,
CLASP2, ZBTB8B, ANKRD36, MPDZ, CSRNP3, CEP112, FOXL2NB, RUFY2, ZNF713, KIF3A, WNK3, PTPRD, NRCAM, DNAL1, STMN1, CADPS, RANBP17, CADM1, AKAP9, BEX1, WSB1, RP3-403A15.5, PHIP, PGM5P2, ZNF382,
SEPTIN11, RO60, FOXG1, GRIK2, MID1, DYNC2LI1, PNMA8A, FAXC, RGS12, ZNF677, MAGED4B, SLC4A8, PTBP2, DIP2C, TMSB15A, FXYD6, RP11-455G16.1, ORC4, RPAP2, REV3L, CHD7, DRAXIN, RFX3, ASB3, OLA1P3
